mannose-ethanolamine phosphotransferase activity
Nakaseomyces glabratus CBS 138, Gene Ontology annotations

Catalysis of the transfer of ethanolamine phosphate to a mannose residue in the GPI lipid precursor.

Identifier: GO:0051377
Synonyms: addition of ethanolamine phosphate to mannose of GPI precursor; EtN-P transferase activity
Parent terms: is a phosphotransferase activity, for other substituted phosphate groups
Aspect: molecular function
Evidence codes: IEA electronic annotation

Genes annotated directly (1):
- LAS21 (mannose-ethanolamine phosphotransferase LAS21): enables, IEA
